Organism: Homo sapiens
Source: miEAA, miRTarBase mature

microRNAs (9):
- hsa-let-7b-5p
- hsa-miR-18a-3p
- hsa-miR-615-3p
- hsa-miR-149-5p
- hsa-miR-106b-5p
- hsa-miR-124-3p
- hsa-miR-30a-5p
- hsa-miR-193b-3p
- hsa-miR-92a-3p

microRNA set: TRIP12
